GO0035518 histone h2a monoubiquitination
Homo sapiens, miEAA, miRWalk GO mature

microRNAs (26):
- hsa-miR-346
- hsa-let-7f-5p
- hsa-miR-125b-5p
- hsa-let-7b-5p
- hsa-miR-24-3p
- hsa-miR-324-3p
- hsa-miR-26b-5p
- hsa-miR-186-5p
- hsa-miR-328-3p
- hsa-miR-92b-3p
- hsa-miR-484
- hsa-miR-320a-3p
- hsa-miR-215-5p
- hsa-miR-92a-3p
- hsa-let-7a-5p
- hsa-miR-155-5p
- hsa-miR-1301-3p
- hsa-miR-151a-5p
- hsa-miR-192-5p
- hsa-let-7c-5p
- hsa-miR-425-5p
- hsa-miR-93-5p
- hsa-miR-615-3p
- hsa-miR-191-5p
- hsa-miR-598-3p
- hsa-miR-1-3p
